Organism: Saccharomyces cerevisiae S288C
Source: Gene Ontology annotations
Aspect: molecular function
Evidence codes: IBA biological aspect of ancestor; IDA direct assay; IEA electronic annotation; IMP mutant phenotype

Genes annotated directly (5):
- AIM33: enables, IBA; IEA
- CBR1: enables, IDA PMID:14930; IDA (part of tRNA wobble uridine modification; has input KTI11) PMID:27694803; IDA PMID:34154323; IBA; 1 more
- IRC21 (Irc21p): enables, IBA
- MCR1: enables, IDA PMID:8001120; IBA; IEA
- PGA3: enables, IMP PMID:19239415; IBA; IEA

GO term: cytochrome-b5 reductase activity, acting on NAD(P)H
Catalysis of the reaction: 2 Fe(III)-[cytochrome b5] + NAD(P)H = 2 Fe(II)-[cytochrome b5] + NAD(P)+ + H+.
Identifier: GO:0004128
Parent terms: is a oxidoreductase activity, acting on NAD(P)H, heme protein as acceptor
Child terms with annotated genes: cytochrome-b5 reductase activity, acting on NADH (3)
